Gene list: positive regulation of mitochondrial membrane permeability
Species: Homo sapiens
Database: Harmonizome dataset GO Biological Process Annotations
Description: Any process that increases the frequency, rate or extent of the passage or uptake of molecules by the mitochondrial membrane. (Gene Ontology, GO_0035794)
Link: http://amigo.geneontology.org/amigo/term/GO:0035794
Set type: biological process
Association: gene-biological process associations from curated gene annotations
Measurement: association by literature curation

Genes (13):
ATF2, BCL2L11, BID, BLOC1S2, BNIP3, BNIP3L, EYA2, HEBP2, RHOT1, RHOT2, RTL10, SLC9A1, TP53
